# KDM2A (lysine demethylase 2A)

Organism: Homo sapiens
Source: ChEA3 tissue library, hematopoietic
Content: genes co-expressed with the factor in samples of this tissue

Co-expressed genes (300):
FBRS, MAPK8IP3, SRRM2, LENG8, BRD2, SF1, MCL1, ANAPC2, CLASRP, FMNL1, CIC, ARHGEF1, GRK2, MEF2D, SUN2, PPP1R15A, PNPLA2, LRCH4, PBX2, MLLT6, SERTAD2, KMT2D, SH3BP1, TMEM259, MYO15B,
CICP14, JUND, CSRNP1, FOSL2, CBX4, SNRNP70, CCNL1, ARHGAP4, PLEKHM2, MIDN, CLCN7, TGOLN2, INPPL1, PACS1, REXO1, RASGRP2, HNRNPL, JUNB, DDX39B, NOP53, ZMIZ2, RP11-1212A22.1, SH2B1, RAPGEF1, ACIN1,
CYTH1, KLF6, PKD1P1, ARHGAP45, DGKZ, NCOR2, ATXN2L, PER1, LTB4R2, RP11-958N24.1, HDAC10, NPEPL1, MBD6, CHD3, RP11-488L18.4, ARL8A, PRR12, PHF1, USF2, KLF13, KCNAB2, ATXN7L3, ZNF316, FOSB, MYO9B,
HNRNPUL1, CHPF2, PREX1, HLA-B, H1-10, ELF4, WASH5P, MAFK, IER2, PARP10, PPP1R9B, SRSF5, WAS, AC093162.5, UBALD1, PI4KA, ATXN1L, RIN3, SYNGAP1, CHMP4B, TEPSIN, JUN, RASAL3, MAPKAPK2, PTGER4,
CCDC88B, MARK2, EFHD2, DCAF15, AKAP17A, PIM3, ZDHHC8, MAP7D1, IFFO2, ARHGAP33, TNRC18, MYADM, GMIP, RP4-816N1.8, CSNK1G2, CSNK1D, PPAN-P2RY11, PLXND1, ARHGDIA, TNFAIP3, PPP1R12C, TBC1D9B, KDM5C, NEURL4, LIMD2,
MYH9, SPI1, TLE5, TPT1, NBEAL2, NUMA1, ATG16L2, SBF1, TUBGCP6, ZC3H12A, ABHD17A, RALY, BTG2, TNK2, RAB5C, ARHGEF2, PPP6R1, RALGDS, SBNO2, AHNAK, SUGP2, MTA1, ZZEF1, DDX17, MYO18A,
RELT, RNPEPL1, HNRNPUL2-BSCL2, ZNF865, GAS7, GMEB2, POM121, FURIN, PITPNM1, AKT1, ADGRE5, STAT6, PLXNB2, DLST, VIM, LMF2, PTP4A1, PBXIP1, RP3-431A14.4, BTG1, KLF16, KIFC2, MAN2B1, PRRC2A, STK10,
SSH3, RP5-966M1.6, ZNF598, PLCB2, ACADVL, ACAP3, P2RY4, LEMD2, POLR2A, DDX3X, CCDC88C, INTS1, ZFP36, NUFIP2, KLF2, CH507-42P11.8, NDOR1, PIEZO1, SRCAP, HLA-C, RELA, ACTR1B, PCNX3, FLNA, ZXDC,
CSK, ZYX, TYK2, EHBP1L1, RARA, HLA-A, KHNYN, CTC-281F24.5, UBQLN1, TSC22D4, IGLVIVOR22-2, RPL23AP42, UNC93B1, WDTC1, PURB, EWSR1, LSM14B, SEPTIN9, RPS24, NOTCH1, DLG4, SLC75A1, RNF166, BCL3, NRROS,
DOCK2, GNB1, ISY1-RAB43, TRA2B, AC000078.5, RPS6KA4, CDKN1B, CCDC188, SLC17A9, FZR1, FBRSL1, PPTC7, ZFAND5, DUSP1, ILF3, DNAJB2, GNA15, ERF, ZMIZ1, KMT2B, EIF4H, ITPRID2, PRAM1, DNM2, PTK2B,
RAB35, RPL26, PPP1R18, GNAI2, PKN1, SIPA1, ESYT2, OS9, TP53I13, RAI1, RNF44, APLP2, STIMATE-MUSTN1, ATF6B, FUT4, GRAMD4, CTSZ, PFKFB3, STRN4, TRAF4, GRK6, BAHCC1, SMARCD1, HNRNPUL2, OGFR,
SF3A2, CRAMP1, INPP5D, DENND3, U2AF2, RAB44, IRS2, OSBPL5, FAM53B, MXD4, MEGF6, LAMP1, CABIN1, ATN1, TELO2, LAPTM5, PHF2, MYO1G, FLII, KDM6B, TRAPPC10, SFPQ, CORO1A, SLC6A6, SLC38A10
